# mitochondrial DNA depletion syndrome 12b

Organism: Saccharomyces cerevisiae S288C
Source: Alliance of Genome Resources disease annotations
Evidence codes: IEA electronic annotation; IMP mutant phenotype; ISS sequence or structural similarity

A mitochondrial DNA depletion syndrome that is characterized by childhood onset of slowly progressive hypertrophic cardiomyopathy and generalized skeletal myopathy resulting in exercise intolerance, muscle weakness, and atrophy, and has material basis in autosomal recessive inheritance of homozygous or compound heterozygous mutation in the the solute carrier family 25 member 4 on chromosome 4q35.

Associated genes (3):
- PET9 (ADP/ATP carrier protein PET9): implicated via orthology, IEA based on SLC25A4 (Hsa) | implicated, IMP PMID:38839991; ISS based on SLC25A4 (Hsa) PMID:38839991
- AAC1 (ADP/ATP carrier protein AAC1): implicated via orthology, IEA based on SLC25A4 (Hsa)
- AAC3 (ADP/ATP carrier protein AAC3): implicated via orthology, IEA based on SLC25A4 (Hsa)

Identifier: DOID:0080335
Synonyms: autosomal recessive mitochondrial DNA depletion syndrome-12B; mitochondrial DNA depletion syndrome 12B (cardiomyopathic type) AR; mitochondrial DNA depletion syndrome 12B (cardiomyopathic type), autosomal recessive; MTDPS12B
Parent terms: is a cardiomyopathy; is a autosomal recessive disease; is a mitochondrial DNA depletion syndrome; is a mitochondrial myopathy
